Organism: Homo sapiens
Source: ChEA3 tissue library, lymphatic
Content: genes co-expressed with the factor in samples of this tissue

Co-expressed genes (300):
TRAV26-1, HPCAL4, TRAV23DV6, TRAV8-6, TRAV38-1, CCR4, PABPC1, TRAV36DV7, CDKN1B, TRAV20, CD5, ABC13-47488600E17.1, DUSP16, TRAV29DV5, TRAV13-2, CYLD, TRAF1, TRAV12-3, TRAV35, SELL, CD28, TRAV25, GIMAP3P, TRBV2, SERPINB2,
MSL3, CCR7, ZNF815P, EEIG1, EDAR, USP36, TRAV3, RASA3, IGSF9B, SARAF, PPP2R5C, PASK, IL1A, IL1B, TRBV24OR9-2, PCNX2, P2RY10, ACVR1C, HIVEP2, IKZF1, OR10AH1P, STAT5A, IL7R, MTERF4, CTLA4,
CEP120, AP3M2, MAGOH2P, CXCL3, ITK, ATXN7, SMAD3, CACNA1I, SPOCK2, CD6, PIANP, TRIM14, RP11-142I2.1, TRBV5-1, SESN3, CYTH1, BICDL1, PLEKHG2, RASGRP1, TRABD2A, KRT18P39, TRAV24, TRAV14DV4, ZC3H12D, SGTB,
SLC7A6OS, TPT1, CDR2, PPTC7, ZBTB25, NSD3, ENO2, POU6F1, TNFAIP6, TRAV19, SIAH3, CDC42SE2, DPEP2, TAB2, RPLP2, BIRC3, GPR155, TRAV34, KHNYN, PITPNC1, PRM3, TRBV29-1, CNOT6L, TRAV12-1, TIGIT,
PBXIP1, MARCHF9, FAAH2, TRAV8-4, TRAV12-2, CASP1P2, TRAV5, LRRC8C, FNBP4, SYNGAP1, CXCL5, TRMO, ZNF862, TRAV10, GPRIN3, NTN5, AC010733.5, SLC5A5, SLC35F3, TCAF2, PHF10, SH3KBP1, RP11-327P2.7, SFMBT1, RPS25,
PIK3IP1, GPR183, CTD-2370N5.3, CRTC3, KLHL32, HABP4, HAPLN3, TRAV30, XPO6, TRAV6, TRAV18, EPB41, CMTM8, TRAV26-2, NLRP1, ZBTB40, TRBV7-1, MXI1, GIMAP1, FBXL16, WNT7A, TRAV13-1, NFATC2, ITPRIPL1, PCYOX1L,
RCAN3, RELB, RP11-1070B7.2, JMJD7-PLA2G4B, TRAV4, WIPF1, KDM7A, PDE3B, PRKX, ADTRP, ANKK1, TRADD, CCNI, TRBV19, PNMA3, CXCR4, TRAV17, TRBV20-1, RP11-694I15.7, R3HDM4, ETS1, KDM3A, PHF1, TRAV27, TRBV6-6,
ITPKB, RPL30, PHF8, RP5-1022E24.6, FRAT1, EIF2B5, TRAV2, ASLP1, OR7E115P, SLC2A3, FGF9, CCSER2, AMIGO1, TRAV38-2DV8, MPHOSPH8, TRAV41, SIGLEC18P, TMEM221, CD84, P2RY8, WDR59, RFFL, TRBV3-1, ZC3H7A, RAB39B,
GNA13, AP000936.1, CRTC2, TRIM66, ZNF365, FAM193A, GID4, PHF12, ZNF890P, ZBTB21, FYB1, MRGPRD, BET1P1, TAF4B, RP11-641C17.2, TRAV8-1, RP11-213G2.3, TRBV7-7, LPIN2, RBM33, NELL2, UBA52, PBX4, AC004824.1, AC004824.2,
NKRF, TLK1, SLC26A11, CBFA2T2, IL11RA, POGZ, TNK1, CD3E, SYNRG, SCAF4, STAT5B, ATXN7L1, TRBV24-1, CAB39, IDS, TRAV40, JAK3, THAP2, STX2, WHAMM, DCAF4L1, ZBTB4, ELF1, TRAV21, TNFSF8,
RNF44, PYGO2, AC018892.9, RUBCN, GPA33, PAPOLG, RPL13A, JOSD1, RP11-261B23.2, PRPS1P2, LINS1, RP11-261C10.7, SLC8B1, FNBP1, MECP2, HSF5, TENT4B, RP11-15P13.1, CD4, AP000580.1, ACRBP, KCNA3, TRAV22, BAZ1A, RP11-712B9.6,
WDR82, CTC-493P15.2, IL17F, ZBTB14, CCDC66, RFPL2, DDX18, SFI1, ARL4C, SOD1P3, C21orf140, ZNF284, AC131263.1, GPBP1L1, BBIP1, CCL7, GPRASP1, TRBV14, RP4-816N1.8, NDST2, FAM107B, RASA4CP, TRAT1, ZNF558, RP11-690I21.1

Transcription factor: FOXP3 (forkhead box P3)
